Shwachman-Diamond syndrome ORPHA:811
Homo sapiens, Enrichr library Orphanet Augmented 2021

Set type: genes associated with a disease
Resource: http://www.orphadata.org/

Genes (104):
- ABCE1 (ATP binding cassette subfamily E member 1)
- AIMP1 (aminoacyl tRNA synthetase complex interacting multifunctional protein 1)
- AK6 (adenylate kinase 6)
- ARL1 (ARF like GTPase 1)
- ASNSD1 (asparagine synthetase domain containing 1)
- BCAS2 (BCAS2 pre-mRNA processing factor)
- BRIX1 (biogenesis of ribosomes BRX1)
- CCDC43 (coiled-coil domain containing 43)
- CCDC47 (coiled-coil domain containing 47)
- CCT8 (chaperonin containing TCP1 subunit 8)
- CDC23 (cell division cycle 23)
- CEBPZ (CCAAT enhancer binding protein zeta)
- COPB1 (coat protein complex I subunit beta 1)
- COPS2 (COP9 signalosome subunit 2)
- CSE1L (chromosome segregation 1 like)
- DARS1 (aspartyl-tRNA synthetase 1)
- DDX1 (DEAD-box helicase 1)
- DDX21 (DExD-box helicase 21)
- DDX50 (DExD-box helicase 50)
- DHX29 (DExH-box helicase 29)
- DLAT (dihydrolipoamide S-acetyltransferase)
- DLD (dihydrolipoamide dehydrogenase)
- DNAJC21 (DnaJ heat shock protein family (Hsp40) member C21)
- DPM1 (dolichyl-phosphate mannosyltransferase subunit 1, catalytic)
- EFL1 (elongation factor like GTPase 1)
- EIF2A (eukaryotic translation initiation factor 2A)
- EIF2S1 (eukaryotic translation initiation factor 2 subunit alpha)
- EIF2S2 (eukaryotic translation initiation factor 2 subunit beta)
- EPRS1 (glutamyl-prolyl-tRNA synthetase 1)
- ESF1 (ESF1 nucleolar pre-rRNA processing protein)
- ETF1 (eukaryotic translation termination factor 1)
- GLO1 (glyoxalase I)
- GOLGA5 (golgin A5)
- GTF2H1 (general transcription factor IIH subunit 1)
- GTPBP4 (GTP binding protein 4)
- HSPA9 (heat shock protein family A (Hsp70) member 9)
- IARS1 (isoleucyl-tRNA synthetase 1)
- IARS2 (isoleucyl-tRNA synthetase 2, mitochondrial)
- INTS13 (integrator complex subunit 13)
- LARP4 (La ribonucleoprotein 4)
- LEO1 (LEO1 component of Paf1/RNA polymerase II complex)
- LMAN1 (lectin, mannose binding 1)
- LTV1 (LTV1 ribosome biogenesis factor)
- MAK16 (MAK16 homolog)
- METAP2 (methionyl aminopeptidase 2)
- MMADHC (metabolism of cobalamin associated D)
- MPHOSPH10 (M-phase phosphoprotein 10)
- MRPL1 (mitochondrial ribosomal protein L1)
- MRPL19 (mitochondrial ribosomal protein L19)
- MRPL39 (mitochondrial ribosomal protein L39)
- MRPL47 (mitochondrial ribosomal protein L47)
- MRPS35 (mitochondrial ribosomal protein S35)
- MTIF2 (mitochondrial translational initiation factor 2)
- MTREX (Mtr4 exosome RNA helicase)
- NAA50 (N-alpha-acetyltransferase 50, NatE catalytic subunit)
- NARS1 (asparaginyl-tRNA synthetase 1)
- NDUFAF2 (NADH:ubiquinone oxidoreductase complex assembly factor 2)
- NEDD1 (NEDD1 gamma-tubulin ring complex targeting factor)
- NMD3 (NMD3 ribosome export adaptor)
- NOC3L (NOC3 like DNA replication regulator)
- NOL10 (nucleolar protein 10)
- NOL11 (nucleolar protein 11)
- NPM1 (nucleophosmin 1)
- NUDCD1 (NudC domain containing 1)
- NUP54 (nucleoporin 54)
- OLA1 (Obg like ATPase 1)
- PAIP1 (poly(A) binding protein interacting protein 1)
- PAK1IP1 (PAK1 interacting protein 1)
- PEX3 (peroxisomal biogenesis factor 3)
- PLRG1 (pleiotropic regulator 1)
- POLR1F (RNA polymerase I subunit F)
- PRELID3B (PRELI domain containing 3B)
- PSMA3 (proteasome 20S subunit alpha 3)
- PSMA4 (proteasome 20S subunit alpha 4)
- PSMC2 (proteasome 26S subunit, ATPase 2)
- PSMD1 (proteasome 26S subunit, non-ATPase 1)
- PSMD12 (proteasome 26S subunit, non-ATPase 12)
- PSMD14 (proteasome 26S subunit, non-ATPase 14)
- PUM3 (pumilio RNA binding family member 3)
- RARS1 (arginyl-tRNA synthetase 1)
- RIOK2 (RIO kinase 2)
- RPF2 (ribosome production factor 2 homolog)
- RRN3 (RNA polymerase I transcription factor RRN3)
- SBDS (SBDS ribosome maturation factor)
- SCFD1 (sec1 family domain containing 1)
- SDAD1 (SDA1 domain containing 1)
- SMIM15 (small integral membrane protein 15)
- SRP54 (signal recognition particle 54)
- SRP72 (signal recognition particle 72)
- SSB (small RNA binding exonuclease protection factor La)
- SUCLA2 (succinate-CoA ligase ADP-forming subunit beta)
- TARS1 (threonyl-tRNA synthetase 1)
- TFB2M (transcription factor B2, mitochondrial)
- TIMM23 (translocase of inner mitochondrial membrane 23)
- TIPRL (TOR signaling pathway regulator)
- TMED2 (transmembrane p24 trafficking protein 2)
- TRMT10C (tRNA methyltransferase 10C, mitochondrial RNase P subunit)
- TXNDC9 (thioredoxin domain containing 9)
- UCHL3 (ubiquitin C-terminal hydrolase L3)
- USO1 (USO1 vesicle transport factor)
- WDR43 (WD repeat domain 43)
- YME1L1 (YME1 like 1 ATPase)
- ZC3H15 (zinc finger CCCH-type containing 15)
- ZW10 (zw10 kinetochore protein)
